Gene set: methionine metabolic process
Species: Homo sapiens
Database: Harmonizome dataset GO Biological Process Annotations 2025
Description: The chemical reactions and pathways involving methionine (2-amino-4-(methylthio)butanoic acid), a sulfur-containing, essential amino acid found in peptide linkage in proteins. (Gene Ontology, GO_0006555)
Link: http://amigo.geneontology.org/amigo/term/GO:0006555
Set type: biological process
Association: gene-biological process associations from curated gene annotations
Measurement: association by literature curation

Genes (8):
ADI1, MAT1A, MSRA, MTHFD1, MTHFR, MTR, MTRR, RAI1
